Organism: Homo sapiens
Source: Enrichr library Rare Diseases AutoRIF Gene Lists
Set type: genes associated with a disease
Resource: https://amp.pharm.mssm.edu/geneshot/

Genes (111):
- ABO (ABO, alpha 1-3-N-acetylgalactosaminyltransferase and alpha 1-3-galactosyltransferase)
- ACR (acrosin)
- ADA (adenosine deaminase)
- AFP (alpha fetoprotein)
- AHR (aryl hydrocarbon receptor)
- ANG (angiogenin)
- APC (APC regulator of Wnt signaling pathway)
- APP (amyloid beta precursor protein)
- BAD (BCL2 associated agonist of cell death)
- BCR (BCR activator of RhoGEF and GTPase)
- C2 (complement C2)
- C3 (complement C3)
- C5 (complement C5)
- CALCA (calcitonin related polypeptide alpha)
- CAPS (calcyphosine)
- CAPS2 (calcyphosine 2)
- CASP1 (caspase 1)
- CAST (calpastatin)
- CCL2 (C-C motif chemokine ligand 2)
- CCL3 (C-C motif chemokine ligand 3)
- CCL4 (C-C motif chemokine ligand 4)
- CCR2 (C-C motif chemokine receptor 2)
- CCR5 (C-C motif chemokine receptor 5)
- CD14 (CD14 molecule)
- CD19 (CD19 molecule)
- CD27 (CD27 molecule)
- CD28 (CD28 molecule)
- CD34 (CD34 molecule)
- CD4 (CD4 molecule)
- CD40 (CD40 molecule)
- CD44 (CD44 molecule (IN blood group))
- CD68 (CD68 molecule)
- CD69 (CD69 molecule)
- CD80 (CD80 molecule)
- CD86 (CD86 molecule)
- CFP (complement factor properdin)
- CIC (capicua transcriptional repressor)
- COIL (coilin)
- CRP (C-reactive protein)
- CSF3R (colony stimulating factor 3 receptor)
- CTLA4 (cytotoxic T-lymphocyte associated protein 4)
- CXCL1 (C-X-C motif chemokine ligand 1)
- CXCL10 (C-X-C motif chemokine ligand 10)
- CXCL8 (C-X-C motif chemokine ligand 8)
- CXCR3 (C-X-C motif chemokine receptor 3)
- CXCR4 (C-X-C motif chemokine receptor 4)
- DR1 (down-regulator of transcription 1)
- FAS (Fas cell surface death receptor)
- FOXP3 (forkhead box P3)
- GAL (galanin and GMAP prepropeptide)
- GCA (grancalcin)
- GPI (glucose-6-phosphate isomerase)
- HLA-A (major histocompatibility complex, class I, A)
- HLA-B (major histocompatibility complex, class I, B)
- HLA-DRB1 (major histocompatibility complex, class II, DR beta 1)
- HMGB1 (high mobility group box 1)
- HP (haptoglobin)
- ICAM1 (intercellular adhesion molecule 1)
- IL10 (interleukin 10)
- IL17C (interleukin 17C)
- IL18 (interleukin 18)
- IL1B (interleukin 1 beta)
- IL1RN (interleukin 1 receptor antagonist)
- IL6 (interleukin 6)
- ITCH (itchy E3 ubiquitin protein ligase)
- KIT (KIT proto-oncogene, receptor tyrosine kinase)
- KY (kyphoscoliosis peptidase)
- LARS1 (leucyl-tRNA synthetase 1)
- MAL (mal, T cell differentiation protein (MAL blood group))
- MARCO (macrophage receptor with collagenous structure)
- MARS1 (methionyl-tRNA synthetase 1)
- MEFV (MEFV innate immunity regulator, pyrin)
- MIF (macrophage migration inhibitory factor)
- MIP (major intrinsic protein of lens fiber)
- MMP9 (matrix metallopeptidase 9)
- MPO (myeloperoxidase)
- MSC (musculin)
- MTOR (mechanistic target of rapamycin kinase)
- MYC (MYC proto-oncogene, bHLH transcription factor)
- MYD88 (MYD88 innate immune signal transduction adaptor)
- NLRP3 (NLR family pyrin domain containing 3)
- NODAL (nodal growth differentiation factor)
- NOS2 (nitric oxide synthase 2)
- NTM (neurotrimin)
- OMP (olfactory marker protein)
- PDC (phosducin)
- PML (PML nuclear body scaffold)
- POLE (DNA polymerase epsilon, catalytic subunit)
- PSTPIP1 (proline-serine-threonine phosphatase interacting protein 1)
- PTGS2 (prostaglandin-endoperoxide synthase 2)
- PTPN22 (protein tyrosine phosphatase non-receptor type 22)
- REN (renin)
- RHO (rhodopsin)
- S100A8 (S100 calcium binding protein A8)
- S100A9 (S100 calcium binding protein A9)
- SCD (stearoyl-CoA desaturase)
- SLC11A1 (solute carrier family 11 member 1)
- SRI (sorcin)
- SSB (small RNA binding exonuclease protection factor La)
- STAT1 (signal transducer and activator of transcription 1)
- STAT3 (signal transducer and activator of transcription 3)
- TAT (tyrosine aminotransferase)
- TBX21 (T-box transcription factor 21)
- TG (thyroglobulin)
- TGFB1 (transforming growth factor beta 1)
- TLE5 (TLE family member 5, transcriptional modulator)
- TLR2 (toll like receptor 2)
- TLR4 (toll like receptor 4)
- TLR9 (toll like receptor 9)
- TNF (tumor necrosis factor)
- TST (thiosulfate sulfurtransferase)

Gene set: Infectious arthritis
